Relations of Homo sapiens DMRTA1 in MSigDB transcription factor motif sets, through Pathway Commons

DMRTA1 has its expression controlled by ATP12A; FOXO4; HSF1; LHX3; VSX1; ZHX2.